# hypogonadotropic hypogonadism 7 with or without anosmia

Organism: Homo sapiens
Source: Alliance of Genome Resources disease annotations
Evidence codes: IAGP association of genotype and phenotype; IEA electronic annotation

A hypogonadotropic hypogonadism that has material basis in homozygous or compound heterozygous mutation in the GNRHR gene on chromosome 4q13, sometimes in association with mutation in another gene. No patients with anosmia have been reported.

Associated genes (3):
- FGFR1 (fibroblast growth factor receptor 1): implicated, IAGP PMID:17235395; IAGP PMID:17200176; IAGP PMID:16606836; 1 more
- NSMF (NMDA receptor synaptonuclear signaling and neuronal migration factor): implicated, IAGP PMID:17235395
- GNRHR (gonadotropin releasing hormone receptor): implicated via orthology, IEA based on Gnrhr (Mmu) | implicated, IAGP PMID:17235395; IAGP

Identifier: DOID:0090078
Synonyms: GNRHR-related condition; GNRHR-RELATED DISORDERS; HH7; idiopathic hypogonadotropic hypogonadism; IHH; ISOLATED CONGENITAL HYPOGONADOTROPIC HYPOGONADISM
Parent terms: is a autosomal recessive disease; is a hypogonadotropic hypogonadism
